GO term: RNA polymerase inhibitor activity
Species: Danio rerio
Database: Gene Ontology annotations
Description: Binds to and stops, prevents or reduces the activity of RNA polymerase.
Identifier: GO:0140870
Parent terms: is a enzyme inhibitor activity
Aspect: molecular function
Evidence codes: ISS sequence or structural similarity

Genes annotated directly (1):
- uvssa (UV-stimulated scaffold protein A): enables, ISS
